metabolic dysfunction and alcohol associated liver disease
Drosophila melanogaster, Alliance of Genome Resources disease annotations

A steatotic liver disease characterized by at least one of five specified cardiometabolic risk factors and elevated alcohol consumption. This disease is distinguished from MASLD by increased alcohol consumption and from ALD by the evidence of one or more of the specified cardiometabolic risk factors. The five cardiometabolic risk factors are: (1) higher than normal body mass index or waist circumference; (2) higher than normal serum glucose or glycated hemoglobin level, or type 2 diabetes; (3) higher than normal blood pressure or hypertensive treatment; (4) higher than normal plasma triglycerides or lipid lowering treatment; and (5) lower than normal plasma high-density lipoprotein cholesterol.

Identifier: DOID:0070508
Synonyms: Alcoholic Fatty Liver; alcoholic steatohepatitis; metabolic dysfunction and alcohol related liver disease; MetALD
Parent terms: is a alcohol-associated liver disease; is a steatotic liver disease
Evidence codes: IEA electronic annotation

Associated genes (58):
- AdipoR (Adiponectin receptor): marker via orthology, IEA based on Adipor2 (Rno)
- Aldh (Aldehyde dehydrogenase): implicated via orthology, IEA based on ALDH2 (Hsa); IEA based on Aldh2 (Rno)
- CAH1 (Carbonic anhydrase 1): marker via orthology, IEA based on Ca3 (Rno)
- CAH3 (Carbonic anhydrase 3): marker via orthology, IEA based on Ca3 (Rno)
- CG10104 (uncharacterized protein): marker via orthology, IEA based on Ren (Rno)
- CG10345 (uncharacterized protein): marker via orthology, IEA based on Scarb1 (Rno)
- CG17134 (uncharacterized protein): marker via orthology, IEA based on Ren (Rno)
- CG2736 (uncharacterized protein): marker via orthology, IEA based on Scarb1 (Rno)
- CG31741 (uncharacterized protein): marker via orthology, IEA based on Scarb1 (Rno)
- CG3829 (uncharacterized protein): marker via orthology, IEA based on Scarb1 (Rno)
- CG5863 (uncharacterized protein): marker via orthology, IEA based on Ren (Rno)
- CG7227 (uncharacterized protein): marker via orthology, IEA based on Scarb1 (Rno)
- crq (croquemort): marker via orthology, IEA based on Scarb1 (Rno)
- CtsB (Cathepsin B): marker via orthology, IEA based on Ctsb (Rno)
- dar1 (dendritic arbor reduction 1): marker via orthology, IEA based on Klf5 (Rno)
- Diap1 (Death-associated inhibitor of apoptosis 1): marker via orthology, IEA based on BIRC3 (Hsa)
- Diap2 (Death-associated inhibitor of apoptosis 2): marker via orthology, IEA based on BIRC3 (Hsa)
- Dif (Dorsal-related immunity factor): marker via orthology, IEA based on Rela (Rno)
- dl (dorsal): marker via orthology, IEA based on Rela (Rno)
- dsb (debris buster): marker via orthology, IEA based on Scarb1 (Rno)
- EcR (Ecdysone receptor): implicated via orthology, IEA based on Nr1h3 (Rno) | marker via orthology, IEA based on Nr1h3 (Rno)
- emp (epithelial membrane protein): marker via orthology, IEA based on Scarb1 (Rno)
- Fkbp59 (FK506-binding protein 59kD): marker via orthology, IEA based on FKBP5 (Hsa)
- foxo (forkhead box, sub-group O): marker via orthology, IEA based on FOXO1 (Hsa)
- Hmgcr (HMG Coenzyme A reductase): marker via orthology, IEA based on Hmgcr (Rno)
- krz (kurtz): marker via orthology, IEA based on ARRB2 (Hsa)
- LpR1 (Lipophorin receptor 1): marker via orthology, IEA based on LDLR (Hsa), Ldlr (Rno)
- LpR2 (Lipophorin receptor 2): marker via orthology, IEA based on LDLR (Hsa), Ldlr (Rno)
- nec (necrotic): marker via orthology, IEA based on Serpinf1 (Rno)
- ninaD (neither inactivation nor afterpotential D): marker via orthology, IEA based on Scarb1 (Rno)
- Octalpha2R (alpha2-adrenergic-like octopamine receptor): marker via orthology, IEA based on ADRA2A (Hsa)
- pes (peste): marker via orthology, IEA based on Scarb1 (Rno)
- pyd (polychaetoid): marker via orthology, IEA based on Tjp1 (Rno)
- santa-maria (scavenger receptor acting in neural tissue and majority of rhodopsin is absent): marker via orthology, IEA based on Scarb1 (Rno)
- Sod2 (Superoxide dismutase 2 (Mn)): marker via orthology, IEA based on Sod2 (Rno)
- Spn27A (Serpin 27A): marker via orthology, IEA based on Serpinf1 (Rno)
- Spn28B (Serpin 28B): marker via orthology, IEA based on Serpinf1 (Rno)
- Spn28Da (Serpin 28Da): marker via orthology, IEA based on Serpinf1 (Rno)
- Spn28Dc (Serpin 28Dc): marker via orthology, IEA based on Serpine1 (Rno)
- Spn28F (Serpin 28F): marker via orthology, IEA based on Serpinf1 (Rno)
- Spn31A (Serpin 31A): marker via orthology, IEA based on Serpinf1 (Rno)
- Spn38F (Serpin 38F): marker via orthology, IEA based on Serpinf1 (Rno)
- Spn42Dc (Serpin 42Dc): marker via orthology, IEA based on Serpinf1 (Rno)
- Spn42Dd (Serpin 42Dd): marker via orthology, IEA based on Serpinf1 (Rno)
- Spn43Aa (Serpin 43Aa): marker via orthology, IEA based on Serpinf1 (Rno)
- Spn47C (Serpin 47C): marker via orthology, IEA based on Serpinf1 (Rno)
- Spn53F (Serpin 53F): marker via orthology, IEA based on Serpinf1 (Rno)
- Spn55B (Serpin 55B): marker via orthology, IEA based on Serpinf1 (Rno)
- Spn88Ea (Serpin 88Ea): marker via orthology, IEA based on Serpinf1 (Rno)
- Spn88Eb (Serpin 88Eb): marker via orthology, IEA based on Serpinf1 (Rno)
- SREBP (Sterol regulatory element binding protein): marker via orthology, IEA based on Srebf1 (Rno), Srebf2 (Rno)
- srl (spargel): marker via orthology, IEA based on Ppargc1a (Rno)
- Stat92E (Signal-transducer and activator of transcription protein at 92E): marker via orthology, IEA based on Stat4 (Rno)
- Tehao (tehao): marker via orthology, IEA based on Tlr2 (Rno), Tlr4 (Rno)
- Tl (Toll): marker via orthology, IEA based on Tlr2 (Rno), Tlr4 (Rno)
- Toll-9 (Toll-9): marker via orthology, IEA based on Tlr2 (Rno)
- Tollo (tollo): marker via orthology, IEA based on Tlr4 (Rno)
- whd (withered): marker via orthology, IEA based on Cpt1a (Rno)
